GO term: negative regulation of mitotic cell cycle, embryonic
Species: Sus scrofa
Database: Gene Ontology annotations
Description: Any process that stops, prevents or reduces the rate or extent of progression through the embryonic mitotic cell cycle.
Identifier: GO:0045976
Synonyms: down regulation of progression through embryonic mitotic cell cycle; down-regulation of progression through embryonic mitotic cell cycle; downregulation of progression through embryonic mitotic cell cycle; negative regulation of embryonic mitotic cell cycle; negative regulation of embryonic mitotic cell cycle progression; negative regulation of progression through embryonic mitotic cell cycle
Parent terms: is a regulation of mitotic cell cycle, embryonic; is a negative regulation of mitotic cell cycle
Regulates: negatively regulates mitotic cell cycle, embryonic
Aspect: biological process
Evidence codes: IEA electronic annotation

Genes annotated directly (2):
- CTNNB1 (catenin beta 1): involved in, IEA
- FZD3 (frizzled class receptor 3): involved in, IEA
